# GO0002142 stereocilia ankle link complex

Organism: Homo sapiens
Source: miEAA, miRWalk GO mature

microRNAs (9):
hsa-miR-101-3p, hsa-miR-103a-3p, hsa-miR-10a-5p, hsa-miR-124-3p, hsa-miR-16-5p, hsa-miR-296-3p, hsa-miR-30a-3p, hsa-miR-335-5p, hsa-miR-375-3p
